Disease: Persistent polyclonal B-cell lymphocytosis
Species: Homo sapiens
Database: Orphanet rare diseases and associated genes
Description: Persistent polyclonal B-cell lymphocytosis (PPBL) is a rare, generally benign, lymphoproliferative hematological disease characterized by: chronic, stable, persistent, polyclonal lymphocytosis of memory B-cell origin, the presence of binucleated lymphocytes in the peripheral blood, and a polyclonal increase in serum immunoglobulin M (IgM). Patients are most frequently asymptomatic or may present with mild splenomegaly.
Identifier: ORPHA:300324
Parent terms: is a Lymphoid hemopathy

Associated genes (1):
- CARD11 (caspase recruitment domain family member 11): major susceptibility factor, PMID:25352053
